ARID5B (AT-rich interaction domain 5B)
Homo sapiens, ChEA3, GTEx co-expression library

Content: the 300 genes whose expression follows the factor's most closely across GTEx samples

Co-expressed genes (300):
FOXO3, NAF1, FOXO1, PNRC1, TBX15, SLC19A2, SETD7, PDK4, ZBTB16, DHX36, MCPH1, WTAP, SLC7A6, HOXC9, FEM1B, EGLN1, TRIM63, CAPN7, WDR70, HOXC-AS1, SEC24B, HOXC10, CHMP1B, PDE4D, STAG1,
PHF20, NEDD4, COPS2, ECPAS, MBNL1, WHAMM, MITF, PRXL2C, UCP3, AMOTL1, MID2, CEBPZ, LAMC1-AS1, DDX19A, MKLN1, LIMS1, RRP15, IP6K3, CDYL, LATS2, NODAL, ARRDC2, PPP3CC, PLAA, FBXO32,
ABCC9, CLIP1, KLF9, SRFBP1, NSMCE2, ZNF343, PIK3CA, SMYD4, RAB12, TBC1D15, NRIP1, MEF2D, HYCC1, OPTN, IPO7, ZRANB1, HECTD1, KPNA1, EYA4, KLHL30, AP4E1, STRN3, ROCK2, TANGO6, MAFF,
TAF5L, NFIL3, E2F6, EXOC8, TMEM233, ABRAXAS1, RRN3, ANO6, ITIH6, PTPN14, SESN1, OGFOD1, UTP11, RPS6KB1, PCGF6, FHL3, SNORA31B, POLR3GL, BRF2, IMMP2L, USP39, UBE3A, HIPK3, YBX3, USO1,
HMGN3-AS1, SMNDC1, ZNF383, CLTCL1, CDC37L1, PDLIM1, EEA1, GBE1, MAP3K20-AS1, THRAP3, DNTTIP2, TAF3, PSMA7, RAB21, MNAT1, ATF1, NAA50, USP38, ZFAND5, GEMIN5, ZFHX3, RASA4, KRR1, CDV3, RAD23A,
KLHL21, EEPD1, KLHL38, SIX4, TANK, FHIP2A, TIMM23B, DHX29, GADD45A, PRPF18, TRAPPC2B, KDM7A, SMG1P5, DDX59, ZBTB38, NFATC1, ZNF70, PRKAR2A, MED13, PPP6C, CDKAL1, WDPCP, SMG1P3, PLEKHF1, KPNA4,
USP13, PCNT, ZSCAN21, CUL4A, ADPRM, PRKRA, UBQLN1, MBNL1-AS1, RIC1, WDR43, ZNF805, DDI2, BOD1, NUDT16L1, SPSB1, CLIP4, RYR1, PSMC1, KLHL20, STK3, POLR3D, RASA4B, MAP7D3, FYTTD1, FOXJ3,
TTC33, UACA, KLHL41, SAV1, NFIC, SMTNL2, MRLN, NFE2L1, DIAPH2, HOXA7, PFKFB3, HBP1, PSME3IP1, PSMD11, PHTF2, MYNN, SBDS, PHKA1, ABCB8, SYNC, CMYA5, UBR1, UBR3, UBXN2A, HAT1,
BCL2L13, ATOSA, RSL1D1, MYF6, TMEM38B, KLHL40, HOXC-AS2, CNBP, INO80, SNORD116-12, MTREX, SLFN5, FHL1, FOXN3, UTP4, CSDE1, LINC01996, CCDC59, ABLIM2, PM20D2, NHEJ1, ANAPC10, CACNG1, CDC5L, SGCA,
SCN4A, TRIM52-AS1, ASNSD1, ARIH1, GNL2, KPNA3, NGDN, TATDN1, ABRAXAS2, CWC22, FOXJ2, MMGT1, EGFLAM, DNAJC5, EIF3C, CDC73, ZCCHC4, PRRX1, POLR3E, SPRTN, ALKBH1, CNOT4, TTN, SIX2, SLAIN2,
PUS7, TYW1, WBP4, FKBP5, FASTKD2, CRIM1, ALPK3, CRNKL1, OSBPL11, KPNA6, ARNT, PSMD7, HOXC8, TSNAX, ZBTB8A, NUFIP1, DNAJB6, INTS12, SH3GLB1, COPZ2, CKM, MAVS, KANSL2, MYO18B, UBA2,
RNASEH1, BYSL, RBM7, TRIP10, TMTC1, PITX2, JPH1, TBX1, SLC25A32, CWF19L2, PSME4, EIF2S1, PYGO1, CUL5, EPS8, MT1X, GLRX, KBTBD2, ZNF322, CBFB, NFATC3, TOX4, LIX1L-AS1, AIMP1, MYBPC1
